Organism: Homo sapiens
Source: Enrichr library TRANSFAC and JASPAR PWMs
Set type: genes with a predicted binding motif of a transcription factor near the promoter
Resource: http://jaspar.genereg.net/html/DOWNLOAD/

Genes (1499):
SEPTIN11 MARCHF2 SEPTIN3 SEPTIN4 SEPTIN8 SEPTIN9 A1BG A2ML1 ABHD11 ABL1 ABR ACAP3 ACKR1 ACOT12 ACOT7 ACOX3 ACSBG1 ACTA2 ACTB ACTG2 ACTR3B ACTR3C ACTR6 ACY3 ADAMTS10
ADAMTS9 ADAMTSL2 ADCK5 ADD3 ADGRG1 ADGRG2 ADM5 ADORA2A ADPRHL1 ADPRS AFAP1 AFF1 AFF2 AGR2 AHSG AIF1L AIFM3 AIRE AJUBA AK7 AKAP19 AKAP3 AKAP5 AKT1S1 AKT3
ALDH2 ALDH3B2 ALLC ALOX12 ALOX12B ALPG ALS2CL AMH AMPD1 AMPD3 AMT ANAPC5 ANG ANGEL2 ANK3 ANKRD11 ANKRD13B ANKRD53 ANO6 ANO8 ANO9 ANXA6 AP2B1 AP3M1 AP3M2
AP5S1 APBA1 APBB1 APOA4 APOB APOBEC2 APOBEC3C APOBEC3G APTX AQP1 ARFIP2 ARHGAP28 ARHGEF15 ARHGEF18 ARHGEF38 ARHGEF4 ARIH2OS ARL1 ARL3 ARMC5 ARPC1A ART5 ARTN ARVCF ASAH2B
ASB1 ASGR1 ASPH ASPHD1 ASPRV1 ATOX1 ATP11A ATP1A1 ATP2B2 ATP5F1D ATP5ME ATP5PF ATP6V0E1 ATXN1 ATXN7 ATXN7L1 AVP AVPR2 AXIN1 AZU1 B3GNT9 B4GALNT2 B4GALT2 BAG4 BAIAP2L1
BAIAP3 BCR BDNF BICDL2 BLTP3A BMP2K BMP4 BOP1 BPIFA1 BPTF BRD9 BRI3 BSCL2 BTN3A1 C11orf96 C15orf62 C19orf73 C1orf53 C1QB C1QL1 C1RL C22orf31 C22orf39 C5orf47 C6orf47
C8orf82 CA4 CABIN1 CABP1 CABP2 CACHD1 CACNA1D CACNA1E CACNG4 CACUL1 CALCA CALML5 CALR CAMK1D CAMK2A CAPN2 CARD11 CARD19 CARMIL2 CARS1 CASK CASP10 CASP3 CASP8AP2 CBR4
CBX3 CCDC112 CCDC148 CCDC150 CCDC154 CCDC159 CCDC33 CCDC40 CCDC47 CCDC71 CCDC78 CCDC87 CCDC93 CCL23 CCL7 CCNF CCNK CCR3 CCR6 CCRL2 CD19 CD200R1L CD22 CD300E CD36
CD46 CD63 CD8A CD9 CD99L2 CDC123 CDC23 CDC25A CDC34 CDC42 CDH15 CDHR1 CDK10 CDK5R2 CDS1 CEACAM1 CEACAM4 CEACAM5 CEBPD CEBPE CELF5 CELF6 CELSR3 CENPB CENPH
CERS1 CES3 CES4A CES5A CFAP20 CFAP251 CFB CHD9 CHODL CHPF CHRFAM7A CHRNA10 CHST9 CIDEB CIMAP1C CIMAP2 CLDN15 CLDN18 CLDND1 CLDND2 CLEC18A CLEC18B CLEC18C CLEC4A CLEC4F
CLIP3 CLLU1-AS1 CLN5 CLNK CLSTN3 CLTC CLTCL1 CMA1 CMPK1 CMTM1 CMTM4 CMTM5 CMYA5 CNEP1R1 CNGA4 CNKSR3 CNTN1 CNTRL COL20A1 COL26A1 COL2A1 COL6A2 COL9A3 COMP COMT
COMTD1 COPS9 COQ9 CORO7 CORO7-PAM16 CPNE1 CPT1C CPZ CRABP2 CRB2 CRCT1 CREB3L1 CREB5 CRHR2 CRIP1 CRLF1 CRLF3 CRTAC1 CRYBG2 CRYGB CSAG1 CSK CSMD3 CSPG5 CT45A1
CT45A2 CT45A3 CT45A5 CTH CTNNBL1 CTSB CTSZ CTTN CUEDC1 CUTC CUX1 CWH43 CXCR3 CXorf49 CXorf49B CYB561 CYB561D1 CYBA CYBB CYLD CYP24A1 CYP26A1 CYP2D6 CYP3A4 CYP3A7
CYP4F8 CYTIP DAAM1 DAG1 DAND5 DAZ4 DBH DBN1 DBNL DDB2 DDR1 DDT DDTL DDX42 DEFB103A DEFB103B DEFB4A DGCR2 DGCR6 DGKZ DGUOK DHRS4L2 DHRSX DHX58 DIDO1
DIO3 DIP2A DKK1 DLGAP1 DMAC2 DMAC2L DMKN DMTN DNAAF5 DNAH12 DNAI4 DNAJC28 DNAJC5B DNAJC7 DNASE1L3 DOK1 DPH1 DPP3 DPY19L3 DRC9 DRICH1 DSTYK DTX1 DTX4 DUS2
DUSP15 DUSP18 DUSP2 E2F4 EBF4 EBP ECE1 ECHDC1 ECT2 EDEM2 EEF1AKMT1 EFHD1 EFNA5 EFNB3 EFTUD2 EI24 EID1 EIF2D EIF3J EIF3K EIF4A3 EIF4E1B EIF4EBP3 ELMO1 ELOB
ELP3 ELSPBP1 EMD EML2 EML4 ENO2 ENPP7 ENTR1 EP300 EPB41L2 EPHA8 EPHB3 EPPK1 EPS8L3 ERAS ERBB2 ERBB4 ERCC6L2 ERICH4 ERLIN2 ERVV-2 ESR1 ETFRF1 EVI2A EXOC3L1
EZH2 EZR F2RL1 F7 FAAP20 FABP3 FABP6 FABP7 FAM111A FAM120AOS FAM124A FAM168A FAM218A FAM221B FAM3B FAM50A FAM9A FBRS FBXL14 FBXO24 FBXO3 FBXO36 FCGBP FCGRT FCHSD1
FDXR FECH FETUB FGD2 FGD3 FGF1 FGF6 FGF8 FGFR2 FGL1 FGR FHL1 FHL2 FHOD1 FIMP1 FITM1 FITM2 FKBP8 FLAD1 FLI1 FLII FLJ22184 FLJ44635 FLT4 FMNL1
FNDC3B FNDC4 FNDC9 FOLR1 FOLR3 FOXA2 FOXD4L1 FOXN4 FOXP3 FPGS FRMD7 FRS3 FTSJ1 FUS FXYD2 FXYD3 FXYD6 FXYD7 FYN FZD1 FZD2 FZR1 G6PC1 GAA GAB2
GAB3 GAB4 GAK GAL3ST4 GALM GALT GANC GART GAS2L3 GAS6 GATA2 GATAD2B GBA1 GBP4 GBP5 GCDH GCGR GCSAML GDAP1L1 GDF1 GDF6 GDNF GFM1 GGPS1 GGT5
GHRL GHSR GINS1 GIP GJB6 GLIPR2 GLT1D1 GMFG GNG4 GNPNAT1 GOLGA4 GOLGA7 GOLGA7B GOLM2 GPAT3 GPR132 GPR135 GPR137 GPR146 GPR148 GPR153 GPR162 GPR55 GPR68 GPSM3
GPT GPX2 GRAMD1A GRB10 GRHL1 GRIK5 GRIN2C GRK1 GRK6 GRM7 GSDMD GSN GSS GTF2IRD1 H2AX H2BW2 H4C13 HADHA HDAC3 HEATR1 HEBP2 HECTD1 HELB HELZ HERPUD1
HES2 HHATL HHEX HIRIP3 HLA-DQA2 HMGCS1 HNRNPA1 HNRNPA2B1 HNRNPC HNRNPD HNRNPF HNRNPL HOGA1 HOXC4 HOXC6 HOXC9 HPRT1 HPSE2 HR HRG HS6ST1 HSD11B1L HSD11B2 HSD17B14 HSD17B3
HSD3B2 HSF1 HSPA12B HSPBAP1 HTATIP2 HTR4 HYAL2 HYAL3 ICAM3 ICAM4 IDI1 IFI30 IFI44 IFITM2 IFITM5 IFNLR1 IFT27 IGF2 IGLL1 IGSF3 IHO1 IL15 IL17C IL20 IL37
IL38 IMPA2 IMPDH1 INAVA INMT IPO8 IQCN IRF8 IRGQ ISG20 ISL1 ISOC2 ISY1 ITGAD ITGAE ITPKA ITPRIPL1 ITSN2 IVD JAG2 JAM2 JAML JAZF1 JMJD6 JPH4
JUNB KALRN KANSL3 KAT8 KCNA4 KCNA6 KCNH3 KCNIP2 KCNJ1 KCNJ14 KCNK10 KCNK2 KCNK4 KCNQ1 KCNQ2 KCTD12 KCTD7 KLF11 KLF2 KLHDC4 KLHDC8A KLHL26 KLHL28 KLHL31 KLK12
KLK6 KPNA1 KREMEN1 KRT1 KRT13 KRT72 KRT79 KRTAP10-7 KRTCAP2 KSR2 KYAT1 LAMP3 LCAT LCN12 LCN2 LEP LEPR LEPROT LEPROTL1 LETM2 LFNG LHFPL4 LHX5 LIF LILRA2
LILRA6 LILRB3 LIMK2 LIN52 LINGO1 LINGO4 LIPG LITAF LMO2 LMTK1 LMTK2 LOC100329135 LOC100506581 LOC389333 LOC401052 LOC441869 LOC642587 LOC653486 LONP1 LOXHD1 LOXL4 LPCAT4 LPXN LRCH4 LRRC20
LRRC75A LTB4R LTBP4 LTF LYNX1 LYPLA2 LYSMD4 MAB21L2 MACROH2A1 MADCAM1 MAEA MAFF MAFG MAGEA10 MAGEB10 MAGED1 MAGI3 MAK16 MALSU1 MAMDC4 MAMLD1 MAN2B2 MANEAL MANSC1 MAP1LC3B2
MAP3K7 MAP4K1 MAP7D2 MAPK12 MAPRE2 MAS1 MAST4 MB MBOAT7 MCHR2 MCOLN1 MCPH1 MCRIP1 MECP2 MED30 MEF2B MEIS3 MERTK METAP1 METTL13 METTL2A MFSD11 MICA MICALL2 MICB
MIEF2 MIER2 MINPP1 MIS12 MKI67 MLLT11 MMP14 MMP8 MNX1 MOB2 MORN4 MPIG6B MRGPRE MRI1 MRM2 MROH1 MROH8 MRPL41 MRPS17 MRPS25 MRPS26 MRPS30 MRPS35 MS4A10 MSRA
MSRB1 MST1R MT1A MTF1 MTHFSD MTMR11 MTSS2 MTX1 MUC6 MUSTN1 MVB12B MX2 MYADM MYO1D MYRF NAALAD2 NACC1 NADK NAE1 NAGA NAT14 NAT8B NAV1 NBPF11 NBPF4
NCF2 NCKIPSD NCOA7 NDRG4 NDST2 NDUFA3 NDUFA7 NDUFAF2 NDUFV1 NECAB1 NEFM NEK1 NEK6 NELL2 NEURL1B NEXMIF NFASC NFATC3 NFATC4 NFKBIL1 NHSL3 NID2 NIPAL3 NISCH NKX6-1
NKX6-2 NLRC4 NLRP12 NMB NNAT NODAL NOL12 NOS1 NOSTRIN NPAS4 NPC1L1 NR2C1 NR2F6 NR4A1 NRDC NRL NSD1 NSL1 NSMF NTN4 NTRK1 NUBP1 NUDT8 NUP188 NXPH3
NYNRIN OBSCN OCIAD1 ODF1 OLFM4 OPRD1 OR13A1 OR3A2 ORAI3 ORC5 OSBP OSBPL2 OSBPL7 OSCAR OST4 OVGP1 P2RY4 P3H4 PAAF1 PABPC1L2A PABPC1L2B PADI1 PADI2 PAFAH1B3 PAK6
PALLD PANK1 PANK4 PAPPA2 PARD3 PARD6A PARM1 PARP10 PARP16 PARVB PASD1 PBRM1 PBX4 PCBP4 PCDH11X PCDH19 PCNT PCSK6 PCSK7 PCYT1B PDCD5 PDE1C PDE3B PDE4C PDE6B
PDE6G PDK2 PDLIM4 PDLIM7 PDPN PDXK PDXP PDZD7 PEAK3 PEX5 PGAM5 PGBD1 PGBD2 PGK1 PGLYRP4 PGS1 PHC2 PHETA2 PHF23 PHLDA2 PHRF1 PHYHIPL PI16 PIAS3 PIGU
PIGW PIK3R5 PILRB PIP4K2A PIP5KL1 PIPOX PISD PITPNB PITX3 PJVK PKIB PKLR PKM PKP1 PLA1A PLA2G15 PLA2G3 PLAC8 PLCB2 PLCL2 PLEC PLEKHF1 PLEKHG4 PLEKHG5 PLEKHO2
PLPP2 PLSCR1 PLXNA3 PLXNB1 PMF1 PNLDC1 PNMA3 PNPLA3 PNPLA7 POFUT1 POLD4 POLG POLR2K POU2F1 PPIF PPIP5K1 PPM1B PPM1M PPP2R2B PPP2R5C PPP3CB PPP4R3A PPP6C PRAMEF20 PRDM12
PRDM6 PRKCH PRKRA PROM1 PRPS2 PRR14 PRR30 PRR35 PRRT2 PRX PRXL2B PSD4 PSENEN PSMB10 PSMC3IP PTBP3 PTCD1 PTCHD1 PTGDS PTGIR PTH PTH1R PTK2B PTPN2 PTPN20
PTPRM PTPRS PTRH1 PUM2 PUS1 PUS7L PVR PXK PYCR1 RAB11FIP1 RAB11FIP5 RAB14 RAB24 RAB3B RAB3GAP1 RAB4B RAC1 RAC2 RAD17 RAD51B RADIL RADX RAET1G RANBP3 RAP1GAP
RARB RARG RARRES2 RASGEF1C RASSF10 RASSF5 RAVER1 RAVER2 RBFOX1 RBFOX3 RBM12 RBM23 RBM44 RC3H1 RCC1L RDH5 RDX RELCH RELT RETREG2 REX1BD RFXANK RGL1 RGMA RGPD5
RGPD6 RGPD8 RGR RGS10 RGS22 RGS7 RHBG RHEB RHO RHOH RHOT2 RHPN2 RILPL2 RIPK4 RIPPLY3 RNASE7 RNF10 RNF122 RNF152 RNF214 RNF4 RNFT2 RPA1 RPF2 RPL36AL
RPL6 RPS6KA1 RRP1 RTL5 RTL8A RTL8C RTN2 RTN3 RUFY2 RUNX3 RUSC2 S100B S100PBP SAA1 SACK1G SAP30BP SAPCD2 SAXO6 SBNO2 SCARB1 SCGB1C1 SCGB2A1 SCLT1 SCN4A SCN4B
SCNN1A SCRIB SCRT1 SDC1 SDC3 SDCCAG8 SEC14L5 SEC24C SEL1L2 SEMA3B SERINC2 SERPINE1 SEZ6 SEZ6L2 SFN SFPQ SFTA2 SFTPB SFXN1 SFXN5 SGSH SH3TC1 SHANK1 SHANK2 SHROOM1
SIGLEC14 SIGLEC6 SIM2 SINHCAF SIRT2 SLA2 SLAIN1 SLC11A2 SLC12A3 SLC14A1 SLC16A9 SLC17A8 SLC18A2 SLC18A3 SLC22A16 SLC22A3 SLC22A4 SLC22A7 SLC23A2 SLC25A14 SLC25A32 SLC25A41 SLC27A1 SLC27A2 SLC30A5
SLC31A2 SLC35A4 SLC38A1 SLC39A11 SLC39A14 SLC39A6 SLC43A1 SLC44A4 SLC45A3 SLC46A1 SLC49A4 SLC5A10 SLC5A11 SLC60A1 SLC66A1LP SLC66A3 SLC67A1 SLC67A1-AS SLC68A1 SLC6A12 SLC6A3 SLC7A14 SLC7A3 SLC7A9 SLCO2B1
SLCO5A1 SMARCD1 SMIM12 SMIM24 SMOC1 SMPD4 SMR3A SMTN SMYD2 SNAPIN SNTG1 SNU13 SNX32 SOAT1 SOCS2 SOCS4 SON SORCS3 SOST SP100 SP140L SPAG11A SPDYA SPDYE1 SPEF1
SPHK2 SPIB SPIN3 SPINK6 SPIRE1 SPMIP10 SPN SPOCK2 SPOPL SPPL2C SPRING1 SPSB2 SPZ1 SRCAP SS18L2 SSBP4 SSC4D SSH1 SSH3 SSTR2 SSTR5 SSX4 SSX4B ST18 ST3GAL5
ST3GAL6 STAC2 STAT4 STAT6 STC2 STEAP3 STH STK38 STPG1 STPG3 STRA13 STRIP1 STX11 STX16 STX8 SULF2 SUMO3 SUN5 SUPT7L SUPV3L1 SURF4 SUSD4 SUV39H1 SVIL SYCP2
SYK SYNC SYNE1 SYNE2 SYNPR SYT3 SYT6 SYTL2 TACC2 TAMM41 TAOK2 TASL TBC1D26 TBC1D28 TBL1X TBPL1 TBX1 TCEAL7 TCF19 TCF3 TCN2 TENT5D TERB2 TEX35 TG
TGFB1 TGFB3 TGIF1 THEM6 THOC6 TIAM2 TIPARP TIPE2 TIRAP TLCD1 TLE2 TLE6 TLR10 TM2D3 TM4SF19 TMC4 TMC5 TMED4 TMEM119 TMEM120B TMEM125 TMEM127 TMEM129 TMEM130 TMEM143
TMEM161A TMEM176B TMEM205 TMEM208 TMEM218 TMEM229B TMEM243 TMEM248 TMEM25 TMEM45B TMEM50B TMEM52 TMEM61 TMEM72 TMEM80 TMEM87B TMEM8B TMPRSS2 TMSB4X TMSB4XP8 TNF TNFAIP3 TNFAIP8L2-SCNM1 TNFRSF11B TNFRSF14
TNFRSF6B TNFSF13B TOMM20 TOP1MT TOP6BL TOX TP73 TPP1 TPSAB1 TPTE TRABD TRAF1 TRAF4 TRAIP TRANK1 TRAPPC10 TRIM11 TRIM14 TRIM17 TRIM37 TRIM38 TRIM4 TRIM44 TRIM68 TRIM73
TRIM74 TRPV1 TSC22D4 TSLIG2 TSLIG3A TSPAN15 TSPAN4 TSPO TST TTBK1 TTC1 TTC21A TTC22 TTC24 TTC31 TTLL10 TTLL6 TTLL7 TUBB3 TUBG1 TVP23B TXNL1 TXNL4B TYMP TYR
TYSND1 UBA1 UBALD1 UBAP2 UBE2D4 UBE2F UBE2J2 UBE2O UBE2Q1 UBE2Q2 UBE2R2 UBE3C UCKL1 UCN UCP2 UGDH UMODL1 URI1 USP4 USP6NL UTP15 VAMP2 VAMP3 VAMP5 VAT1L
VAV2 VCL VDAC1 VDR VEGFA VGLL2 VMA12 VPS13D VPS35L VPS51 VSIG1 VWA1 WARS1 WDR12 WDR3 WDR46 WDR5 WDR81 WDR83 WDR83OS WFIKKN1 WIPF1 WIZ WLS WNK3
WNT10A WNT8B WT1 WWP1 WWP2 XAB2 XKR4 XPC XRCC3 XRN2 YARS1 ZBED1 ZBTB8A ZC3H12D ZC4H2 ZDHHC4 ZDHHC8 ZFR2 ZIC4 ZIK1 ZKSCAN1 ZMAT5 ZMIZ1 ZMYND11 ZNF142
ZNF146 ZNF185 ZNF214 ZNF250 ZNF253 ZNF263 ZNF383 ZNF420 ZNF449 ZNF467 ZNF512 ZNF513 ZNF557 ZNF560 ZNF567 ZNF575 ZNF595 ZNF613 ZNF627 ZNF688 ZNF697 ZNF70 ZNF805 ZSCAN31

Gene set: MIR133B (human)
